tropisetron
Rattus norvegicus, DrugCentral

Targets (4):
- Htr3b (5-hydroxytryptamine receptor 3B): pKi 8.89; ion channel
- Chrna7 (cholinergic receptor nicotinic alpha 7 subunit): pEC50 8; ion channel
- Htr3a (5-hydroxytryptamine receptor 3A): pKi 8.89; ion channel
- Htr4 (5-hydroxytryptamine receptor 4): pKi 7.2; gpcr
